PMC7959740-Table 3.xlsx-Upstream regulators-Upstream Regulator Analysis Of 149 Genes Significantly Up-Regulated In PLHIV Versus HC And Known To Interact With Each Other
Homo sapiens, Enrichr library Rummagene signatures

Study: PMC7959740
Set type: gene sets mined from supplementary tables of open-access papers
Resource: https://rummagene.com/

Labelled up (511):
ABCA4, ABCG1, ADAM15, ADCYAP1, ADIPOQ, ADORA3, AGT, AIMP1, AIMP2, AIRE, AKT1, ALKBH5, AMHR2, ANG, ANGPT2, APLN, APOE, APP, ARHGAP31, ARID5A, ARID5B, ATG7, ATXN1, B2M, BACH2,
BCL10, BCL6, BDNF, BMI1, BMP10, BMP4, BRD2, BRD4, BTK, C3, C3AR1, C5, CALHM6, CARD11, CAV1, CBFB, CBX7, CBX8, CCL18, CCL2, CCL3, CCL3L1, CCL3L3, CCL5, CCR2,
CCR5, CD14, CD2, CD200, CD209, CD244, CD28, CD38, CD3E, CD40, CD40LG, CD44, CD46, CD48, CD5, CD70, CD80, CD81, CD86, CD8A, CD96, CDKN2A, CEBPA, CEBPB, CHD4,
CHUK, CISH, CITED2, CLEC2D, CLEC4G, CLOCK, CNR2, COMMD3-BMI1, CORT, CREBBP, CRTAM, CSF1, CSF2, CSF3, CTBP2, CTLA4, CTNNB1, CTSG, CUX1, CXCL1, CXCL10, CXCL12, CXCL2, CXCL3, CXCR6,
CYCS, CYP1A1, CYP1B1, DDR1, DEF6, DEPDC1, DEPTOR, DICER1, DNMT3B, DOK3, DUSP1, DUSP16, EBF1, EBI3, EED, EGFR, EGLN1, EGLN3, EGR2, EGR3, EOMES, EP300, EP400, ERBB2, ETS1,
EVL, EZH2, F2R, F2RL1, FAS, FBXO42, FCGR2A, FEV, FGF2, FHL2, FLI1, FN1, FOS, FOXL2, FOXN1, FOXO1, FOXO3, FOXP3, GAD2, GATA1, GATA2, GATA3, GFI1, GFUS, GLI2,
GNAI2, GNAI3, GNAZ, GNB1, GNL3, GPX1, HAVCR1, HDAC1, HGF, HIF1A, HLX, HMGB1, HNRNPA2B1, HOXA9, HRAS, HRH3, HSP90AA1, HSP90AA4P, HSP90B1, HSP90B2P, HSPD1, HTT, ICAM1, ICOS, ID2,
ID3, IFNA1, IFNA10, IFNA13, IFNA14, IFNA16, IFNA17, IFNA2, IFNA21, IFNA4, IFNA5, IFNA6, IFNA7, IFNA8, IFNAR1, IFNAR2, IFNB1, IFNE, IFNG, IFNGR1, IFNK, IFNL1, IFNL2, IFNL3, IFNLR1,
IGF1, IGFBP3, IKBKB, IKZF1, IKZF2, IL10, IL10RA, IL11RA, IL12A, IL12B, IL12RB2, IL15, IL17A, IL18, IL1A, IL1B, IL1R1, IL2, IL21, IL25, IL27, IL27RA, IL2RA, IL3, IL33,
IL4, IL5, IL6, IL7, IL7R, INHA, IRAK1, IRAK3, IRF1, IRF2, IRF3, IRF4, IRF7, IRF8, ITGA4, ITGA9, ITGAL, ITGB2, ITIH5, ITK, ITSN2, JAG2, JUND, KCNIP3, KDM1A,
KDM2B, KLF10, KLF2, KLF4, KLRB1, KY, LAMA2, LAMP1, LGALS3, LILRA1, LILRA2, LILRA3, LILRA4, LILRA6, LILRB1, LILRB2, LILRB5, LITAF, LMNA, LPL, LYL1, LYN, M6PR, MAF, MAFB,
MAP2K1, MAP3K3, MAP3K8, MAPK1, MAPK14, MAPK8, MAPK8IP1, MAPK9, MED21, MED7, MICA, MICB, MIF, MKNK1, MLANA, MLX, MLXIP, MNDA, MNT, MOG, MRC1, MRGPRX2, MRGPRX3, MRTFA, MRTFB,
MSN, MST1R, MSTN, MTA2, MYD88, MYL11, MYOD1, NCF1, NCF1B, NCF1C, NCR1, NCR3, NEDD9, NFATC1, NFATC2, NFKB1, NFKBIB, NKX2-3, NLRP3, NLRX1, NOD2, NOTCH1, NPC1, NQO1, NR1H2,
NR1H3, NR3C1, NR4A1, NRAS, OGA, ORAI1, OSM, OTX2, PARP1, PAX5, PCGF2, PDCD1, PDE4B, PDLIM2, PDX1, PELI1, PEX19, PF4, PF4V1, PGLYRP4, PIK3CD, PIK3R1, PIM1, PIM2, PIM3,
PNPT1, PPARG, PPP2CA, PPP2R5C, PPT1, PRDM1, PRKCQ, PRKD1, PRPF4, PSMB10, PTGER2, PTK2, PTPRC, PURA, PYCARD, PYHIN1, RAET1E, RAET1G, RAET1L, RAF1, RAG1, RAP1B, RAP1BL, RASGRP2, RB1CC1,
RBCK1, RBPJ, RC3H1, RDH5, RDH8, REL, RELA, RGS10, RGS9BP, RHOA, RIF1, RIPK2, RNASE1, RNASE2, RNASE3, RNF2, RNF31, RUNX1, RXFP1, S100A4, S1PR1, S1PR2, S1PR3, SAMSN1, SATB1,
SCARB1, SDC2, SELPLG, SERPINE1, SERPINE2, SH2D1B, SH3RF1, SIN3A, SIN3B, SIRT1, SIRT3, SLAMF1, SLC6A1, SLC7A8, SMAD1, SMAD2, SMAD3, SMAD4, SMARCA4, SMARCC2, SMPD1, SMURF2, SOCS1, SOD1, SOX11,
SOX2, SOX4, SP1, SPHK1, SPHK2, SPN, SPRY2, SRC, STAT1, STAT2, STAT3, STAT5A, STAT6, STING1, STK35, SYVN1, TAC4, TBK1, TBX21, TBX3, TCF3, TCF4, TCF7L2, TCFL5, TCIRG1,
TGFB1, TGFB2, TGFB3, TGFBR1, TGFBR2, TGM2, TICAM1, TICAM2, TIFA, TIGIT, TIRAP, TLR1, TLR2, TLR3, TLR4, TLR6, TLR7, TLR9, TNC, TNF, TNFRSF1A, TNFRSF8, TNFSF11, TNFSF14, TNFSF4,
TNFSF9, TNNI3, TONSL, TOX2, TP53, TP63, TPP2, TRAF2, TRAF3, TRAF3IP2, TRB, TRBC1, TRBC2, TREM1, TRIM72, TRIP12, TXK, TYR, TYROBP, ULBP1, ULBP2, ULBP3, USP20, VCP, VEGFA,
VIP, VIPR1, VLDLR, WNT3A, WWP2, XRCC6, ZBTB16, ZBTB48, ZBTB7B, ZEB2, ZNF202
